Signature: StemCell_West07_97genes
Species: Homo sapiens
Database: GeneSigDB
Description: Table S3b. Downregulated in Pediatric Tumor vs Normal (Zam) compared to Adult Tumor vs Normal (Gio)
Tissue: Stem Cell
Study organism: Human
Platform: affy_U133A
Source paper: PMID 17234769, TableS3b1

Genes (51):
NHERF1, CYP11B1, PTGDS, LMOD1, MIMS2, PHYHIP, STAB1, PTH1R, FBP1, MINAR1, CXCL12, TMOD1, AOX1, GYPC, EPHX2, FBLN1, CHAD, HSD3BP2, IGF1, PRKCA, CREBL2, CDKN1C, PDGFRA, DNASE1L3, AADAC,
SEMA3B, ALAS1, CRLF1, PLAAT4, ALDH3A2, SORBS2, SEPTIN4, IGFBP6, MYO7A, SVEP1, MAP3K5, SEMA6A, TYMS, ABCC3, BABAM2, ADH1B, GPX3, COBLL1, HSD3B2, FGFR1, SELENBP1, CD14, ALDH3B1, PDK2, ADH1A,
KCNQ1
